# mmu-miR-669i

Organism: Mus musculus
Source: DIANA-TarBase v9

Targets supported by HITS-CLIP (470):
Usp32, Cmtm4, Med23, Cbll1, Ppp3cb, Mef2c, Erp44, Tshz1, Zfp652, Lnpep, Klhdc2, Porcn, Chsy1, Slc4a7, Atosa, Secisbp2l, Herc4, Lamtor2, Zfp367, Wasl, Bcl2, Arhgef3, Pck2, Egr3, Cdk6,
Usp37, Cul5, Rap1b, Epn1, Notch2, Tspan32, Zfp280d, Zfp455, Rab7, Stoml2, Tbrg1, Nars1, Vps16, Extl3, Zbtb33, Smcr8, 1110059E24Rik, Gpr34, Ogt, Dnajb9, Bend4, Eps15l1, Far1, Wdr35, Rictor,
Agfg1, Mbnl1, Map4, Mbd5, Crim1, Ppp1r9b, Gfod1, Ube3a, H3f3b, Nptn, Cdc27, Map3k5, Utp20, Larp4b, Ufsp2, Tgs1, Tnpo3, Ppp4r3b, Slc35a1, Kmt5b, Ivd, Gatad2b, Crebl2, Suco, Nfia,
Cnot6, Nfx1, Hspa4, Ankrd6, Mgat4b, Cbx8, Csnk1g3, Snx6, Taf4, Dhx40, Cacul1, Eif2b4, Clasp1, Mms22l, Pcna, Nbeal1, Atr, Sh3kbp1, Ltn1, Rab2b, Fam114a1, Nr4a3, Ripk2, Lrch1, Yes1,
Smurf2, Calcrl, Dipk2a, Brwd3, Hsd17b4, Psmd8, Paxip1, Mmd, Cnot1, Clpb, Jarid2, Rps6ka5, Zfp644, Snd1, Itgb2, Hdlbp, Traf3, Nr3c1, Rsf1, Rabgap1l, Parp16, Uxs1, Adam10, Mob4, Acap2,
Mon2, Nup153, Srp19, Acbd3, Med1, Stard3nl, Brd3, Dock11, Thap12, H1f0, Pacsin2, Phaf1, Smarca5, Gnaq, Atrx, Zfp36, Ppip5k2, Copg2, Topors, Spart, Armc8, mt-Nd5, Mcm2, Atf6, Ptpre,
Prkar1a, Gdap2, Rest, Cog5, Nucks1, Insr, Rnft1, Ccdc186, Usp34, Ndufs1, Spred1, Pcgf3, Zfc3h1, Rock2, Ankfy1, Itsn2, Ppp4r3a, Arnt, Tlr1, Fbxl3, Mettl4, Zpr1, Rabgap1, Kdm4c, Sppl2a,
Zfp654, Zfp800, Actb, Atp5mc3, Crk, Hmgcs1, Egr2, Fam120a, Birc6, Ippk, Nt5dc1, Golm2, Usp25, Phactr2, Chordc1, Ipo5, Pkn2, Hipk1, Srsf11, Rcor1, Gcc2, Pabpc1, Tnpo1, Sytl2, Thoc2,
Kdm7a, Gpr174, Bmal1, Pja2, St8sia4, Paip1, Smap1, Cep97, Ptbp3, Ube2b, Ddx1, Pnn, Jmy, Suz12, Dyrk2, Pfkp, Shoc2, Washc4, Klf3, Celf1, Mrpl9, Nop2, Kif2c, Slc16a6, Phc3,
Nup37, Prkacb, Rab14, Cnot11, Impa1, Tgfbr1, Rcbtb2, Homer1, Madd, Paxbp1, Synj1, Ddx46, Dock9, G3bp2, Apool, Fam168a, Add1, Trps1, Smchd1, Sec22b, Rc3h2, Creb1, Arid1a, Cnot6l, Ssbp2,
Atl2, Casp3, Brd4, Usp9x, Mdm2, Sh2d1a, Rnf14, Dync1i2, Gata3, Cdk17, Phax, Uqcrc2, Rpl13a, Flna, Gpatch8, Epc2, Phf10, Fxr1, Fli1, Rpusd1, Appbp2, Nsd1, Chmp1b, Rnf38, Naa30,
Usp24, Arid4b, Tm9sf2, Sh3glb1, Rab21, Kdm3a, Cab39, Dek, Tep1, Scd2, Btbd8, Slc6a6, Klhl28, Tm9sf3, Zfp526, Xrn1, Ammecr1, Fmr1, Prep, Ncoa2, Wsb1, Brms1l, Marf1, Ash1l, Crebrf,
Zfp622, Ddx19a, Magt1, Gfpt1, Hnrnpll, Dmxl1, Gabpb1, Tnrc6b, Pip4p2, Pum1, Prps2, Msi2, Bltp1, Msn, Jak1, Chd1, Arid3b, Hdac7, Trim44, Gfm1, Fbxo42, Lats1, Ptpn12, Prdm1, Lamp2,
Yaf2, Plekha3, Kmt2c, Arid2, Lrba, Clip1, Cdyl2, Kcna3, Ibtk, Med8, Rap2c, Gpr146, 9530068E07Rik, Csnk1a1, Fndc3b, Rfc1, Dync1li2, Btaf1, Rock1, Xbp1, Chmp1a, Fnip1, Nsmce4a, Slc35d1, Hectd1,
Wdr26, Tmem263, Braf, Mlh3, Vcpip1, Dusp16, Slc19a2, Sptbn1, Mtfr1, Usp33, Bbs9, Hivep3, Hnrnpk, Meaf6, Tnik, Prpf3, Tmsb4x, Vezf1, Nckap1l, Fbxo8, Mtmr12, Xiap, Ube2d2a, Magoh, Pds5a,
Dhx9, Pan3, Ogdh, Klhl15, Gapvd1, Rsbn1l, Slc16a1, Mbtd1, Dpy19l1, Ankrd27, Fam91a1, Qki, Sec61a2, Drosha, Spred2, Herc2, Zmiz1, Reck, Gpalpp1, Pura, Nfatc2, Pik3r1, Klhl9, Mapk8, Cdc50a,
Atp13a3, Septin7, Dhx15, Efcab14, Polr2e, Hcfc2, Ppp2r1a, Clcn3, Nr2c2, Tnrc6c, Peli1, Appl2, Rel, Cst7, Dnaaf9, Raver1, Foxo1, Satb1, Zfp148, Socs5, Fndc3a, Tbc1d19, Ube2z, Mapk8ip3, Rnf34,
Gphn, Usf2, Ythdf3, Med15, Tceal9, Ostf1, Drg2, Trp53inp2, Abraxas1, D16Ertd472e, Dnajc27, Cul4b, Sec24a, Ark2c, Ppm1h, Nkrf, BC005561, Rps6kb1, Cltc, Ubash3b, Mob1b, Ncapg2, Malt1, Tymp, Tbpl1,
Lrrc58, Slain2, Gpm6b, Mier3, Ddi2, Zmym1, Ipo7, Tcerg1, Nmt2, Ccnt2, Mindy2, Cse1l, Aurkb, Purb, Selenot, Zfp606, Fbxl5, Arl2bp, Iars2, Zbtb37
